Organism: Mus musculus
Source: miEAA, GO Annotations indirect mature

microRNAs (2):
mmu-miR-24-3p, mmu-miR-758-3p

microRNA set: cellular component biogenesis (GO:0044085)
